Set: Lens Opacities
Species: Homo sapiens
Database: Enrichr library DisGeNET
Set type: genes associated with a disease
Resource: https://www.disgenet.org

Genes (338):
ABCA4, ACTB, ADAMTS10, ADAMTSL4, ADGRV1, AGA, AGBL5, AGK, AHI1, AIPL1, AIRE, AKR1B1, AKT1, ALDH18A1, ALDH3A1, ALDH6A1, ALG2, ALG8, ALMS1, ALX3, ARHGAP31, ARHGEF18, ARL2BP, ARL6, ARSL,
ATM, ATP2B1, B3GALNT2, B3GLCT, B9D1, B9D2, BBIP1, BBS2, BCOR, BCS1L, BDNF, BEST1, BMP4, BUB1, BUB1B, BUB3, CA4, CASK, CC2D2A, CDH23, CDHR1, CEP290, CEP57, CEP78, CERKL,
CFAP418, CIB2, CLPB, CLRN1, CNBP, CNGA1, CNGB1, CNGB3, COL11A1, COL2A1, COL4A3, COL4A4, COL7A1, COL9A1, COL9A2, COL9A3, CPAMD8, CPT2, CRB1, CREBBP, CRPPA, CRX, CRYAA, CRYAB, CRYBA4,
CRYBB1, CRYBB2, CRYGC, CRYGD, CRYGS, CSPP1, CTDP1, CYP27A1, DAG1, DDB2, DHCR7, DHDDS, DKC1, DLL4, DMPK, DOCK6, DPAGT1, EBP, ELP4, EOGT, EP300, EPG5, ERCC1, ERCC2, ERCC3,
ERCC4, ERCC5, ERCC6, ERCC8, ESCO2, EYS, FAM161A, FAR1, FAS, FBN1, FGF5, FIG4, FKRP, FKTN, FLNB, FOXC1, FOXC2, FOXE3, FSCN2, FTL, FYCO1, GALK1, GALT, GBA2, GCM2,
GDF6, GFER, GJA1, GJA8, GJB3, GJB4, GJB6, GLA, GMPPB, GNAS, GNPAT, GTF2H5, GUCA1B, GUCY2D, HARS1, HCCS, HGSNAT, HLA-A, HMX1, HNRNPDL, HSPG2, HTRA2, IARS2, IDH3B, IFT140,
IFT172, IKBKG, IMPDH1, IMPG2, INPP5E, INPP5K, IQCB1, JAG1, JAM3, KCNH1, KCNJ13, KCTD1, KDSR, KIZ, KLHL7, LARGE1, LCA5, LIM2, LMX1B, LONP1, LRAT, LRP5, MAB21L2, MAF, MAK,
MED25, MERTK, MIP, MKS1, MT-TS2, MVK, MYH9, MYO7A, NACC1, NAGA, NDP, NDRG2, NEK2, NEU1, NF2, NHS, NMNAT1, NOD2, NOTCH1, NR2E3, NRL, OCRL, OFD1, OPA3, OTX2,
P3H2, PAH, PAX6, PCARE, PCDH15, PCYT1A, PDE6A, PDE6B, PDE6G, PDZD7, PEX1, PEX10, PEX11B, PEX12, PEX13, PEX14, PEX16, PEX19, PEX2, PEX26, PEX3, PEX5, PEX6, PEX7, PHGDH,
PHYH, PIK3CA, PIK3R1, PITX3, PLK4, PLOD3, PMPCA, POLG, POMGNT1, POMK, POMT1, POMT2, PQBP1, PRCD, PROM1, PRPF3, PRPF31, PRPF4, PRPF6, PRPF8, PRPH2, PTCH1, PTCH2, PTEN, PTH,
PTH1R, PTPN22, RAB18, RAB3GAP1, RAB3GAP2, RB1, RBP3, RBPJ, RD3, RDH12, RECQL4, REEP6, RGR, RHO, RLBP1, ROM1, RP1, RP2, RP9, RPE65, RPGR, RPGRIP1, RPGRIP1L, RS1, SAG,
SALL4, SC5D, SCAPER, SEMA4A, SIL1, SIX6, SLC16A12, SLC25A4, SLC2A1, SLC33A1, SLC40A1, SLC4A4, SLC7A14, SMCHD1, SNRNP200, SPATA7, SRD5A3, STX16, SUFU, SUMF1, TBC1D20, TBR1, TCTN2, TDRD7, TFAP2A,
TGFBI, TMEM107, TMEM216, TMEM231, TMEM67, TOPORS, TRAPPC11, TRIM44, TRIP13, TTC8, TUB, TUBGCP6, TULP1, UBA5, USH1C, USH1G, USH2A, USP9X, VAC14, VCAN, VIM, VLDLR, VSX2, WDPCP, WDR19,
WDR73, WHRN, WNT3, WRN, WT1, XPA, XPC, XYLT2, ZBTB20, ZNF335, ZNF408, ZNF513, ZNF592
